Disease: Benign neoplasm of brain, unspecified
Species: Homo sapiens
Database: DisGeNET, curated associations
UMLS: C0496899
Class: Neoplastic Process

Associated genes (33):
- VEGFA (vascular endothelial growth factor A): score 0.31; CTD; 1 papers
- ALK (ALK receptor tyrosine kinase): score 0.30; CTD; 1 papers
- CCND1 (cyclin D1): score 0.30; CTD; 2 papers
- CDK4 (cyclin dependent kinase 4): score 0.30; CTD; 1 papers
- CDKN2A (cyclin dependent kinase inhibitor 2A): score 0.30; CTD; 2 papers
- CYP2C9 (cytochrome P450 family 2 subfamily C member 9): score 0.30; CTD; 1 papers
- DAPK1 (death associated protein kinase 1): score 0.30; CTD; 1 papers
- HRAS (HRas proto-oncogene, GTPase): score 0.30; CTD; 1 papers
- IL2 (interleukin 2): score 0.30; CTD; 1 papers
- ITGB2 (integrin subunit beta 2): score 0.30; CTD; 1 papers
- MGMT (O-6-methylguanine-DNA methyltransferase): score 0.30; CTD; 1 papers
- PCNA (proliferating cell nuclear antigen): score 0.30; CTD; 1 papers
- PON1 (paraoxonase 1): score 0.30; CTD; 1 papers
- PTCH1 (patched 1): score 0.30; CTD; 1 papers
- RELA (RELA proto-oncogene, NF-kB subunit): score 0.30; CTD; 1 papers
- S100B (S100 calcium binding protein B): score 0.30; CTD; 1 papers
- SMO (smoothened, frizzled class receptor): score 0.30; CTD; 1 papers
- SOD2 (superoxide dismutase 2): score 0.30; CTD; 1 papers
- SOX2 (SRY-box transcription factor 2): score 0.30; CTD; 1 papers
- SPP1 (secreted phosphoprotein 1): score 0.30; CTD; 1 papers
- TGFBR2 (transforming growth factor beta receptor 2): score 0.30; CTD; 1 papers
- TGM2 (transglutaminase 2): score 0.30; CTD; 1 papers
- IQGAP1 (IQ motif containing GTPase activating protein 1): score 0.30; CTD; 1 papers
- YAP1 (Yes1 associated transcriptional regulator): score 0.30; CTD; 1 papers
- IQGAP2 (IQ motif containing GTPase activating protein 2): score 0.30; CTD; 1 papers
- SIRT1 (sirtuin 1): score 0.30; CTD; 1 papers
- FJX1 (four-jointed box kinase 1): score 0.30; CTD; 1 papers
- EML4 (EMAP like 4): score 0.30; CTD; 1 papers
- DLL1 (delta like canonical Notch ligand 1): score 0.30; CTD; 1 papers
- DTX2 (deltex E3 ubiquitin ligase 2): score 0.30; CTD; 1 papers
- AMOT (angiomotin): score 0.30; CTD; 1 papers
- HES5 (hes family bHLH transcription factor 5): score 0.30; CTD; 1 papers
- NRARP (NOTCH regulated ankyrin repeat protein): score 0.30; CTD; 1 papers
